visual epilepsy
Drosophila melanogaster, Alliance of Genome Resources disease annotations

Visual seizures mainly present as epileptic auras, but can be simple hallucinations related with an occipital origin, or complex hallucinations associated with more anterior regions of the brain. The appearance of lateralised visual phenomena suggests an origin located in the contralateral hemisphere.

Identifier: DOID:11832
Synonyms: childhood occipital visual epilepsy; COVE; Gastaut syndrome; idiopathic childhood occipital epilepsy, Gastaut type; late onset benign occipital epilepsy; Sensory Seizure
Parent terms: is a epilepsy; is a visual cortex disease; is a Neurologic Manifestations
Child terms with annotated genes: PHGDH deficiency (1); PSAT deficiency (1); hypoparathyroidism-retardation-dysmorphism syndrome (2); chromosome 15q13.3 microdeletion syndrome (1); myoclonic-atonic epilepsy (12); EAST syndrome (2); syndromic X-linked intellectual disability 5 (1); craniosynostosis 2 (1); autosomal dominant intellectual developmental disorder 6 (1); microcephaly, seizures, and developmental delay (1); multiple congenital anomalies-hypotonia-seizures syndrome (8); hypermethioninemia due to adenosine kinase deficiency (3); infantile cerebral and cerebellar atrophy with postnatal progressive microcephaly (1); optic atrophy 10 (1); Partington syndrome (2)
Evidence codes: IEA electronic annotation

Associated genes (4):
- CG7044 (uncharacterized protein): implicated via orthology, IEA based on BRAT1 (Hsa)
- Ca-alpha1D (Ca[2+]-channel protein alpha[[1]] subunit D): implicated via orthology, IEA based on CACNA1D (Hsa)
- LanB2 (Laminin B2): implicated via orthology, IEA based on LAMC3 (Hsa)
- Hecw (Hecw ubiquitin protein ligase): implicated via orthology, IEA based on HECW2 (Hsa)

Further genes annotated to more specific terms (38):
Adk1, Adk2, Adk3, al, AP-1sigma, CG11899, CG13978, CG17221, CG4907, CG5342, CG6287, CG6790, CG6893, Chd1, Dic1, Dic2, Dic3, Dic4, Dr, Fmr1, Gat, grn, hbn, Irk2, Irk3,
MED17, Nmdar2, PIG-A, PIG-N, PIG-Q, PIG-T, PNKP, robo1, sky, Tbce, Trpm, ValRS, ValRS-m
